Organism: Danio rerio
Source: Gene Ontology annotations
Aspect: molecular function
Evidence codes: IBA biological aspect of ancestor; IEA electronic annotation; ISS sequence or structural similarity

Genes annotated directly (1):
- alas2: enables, IEA; ISS; IBA

GO term: 5-aminolevulinate synthase activity
Catalysis of the reaction: glycine + H+ + succinyl-CoA = 5-aminolevulinate + CO2 + CoA.
Identifier: GO:0003870
Parent terms: is a N-succinyltransferase activity
